# chromosome, subtelomeric region

Organism: Candida albicans SC5314
Source: Gene Ontology annotations
Aspect: cellular component
Evidence codes: IEA electronic annotation

A region of the chromosome, adjacent to the telomere (on the centromeric side) that contains repetitive DNA and sometimes genes. This region is usually heterochromatin.

Genes annotated directly: located in, IEA (10):
- CAALFM_CR06450WA (polynucleotide 5'-hydroxyl-kinase)
- ESC4 (Esc4p)
- HDA1 (histone deacetylase)
- HHT2 (histone)
- HHT21 (Hht21p)
- HST1 (histone deacetylase)
- HST2 (histone deacetylase)
- HST3 (NAD-dependent histone deacetylase)
- HTA1 (Hta1p)
- PDS5 (Pds5p)

Identifier: GO:0099115
Synonyms: subtelomere
Parent terms: is a chromosome, telomeric region
